congenital myopathy 15
Xenopus laevis, Alliance of Genome Resources disease annotations

A congenital myopathy that is characterized by symptom onset soon after birth and that has material basis in heterozygous mutation in the TNNC2 gene on chromosome 20q13. Affected infants are hypotonic and have severe respiratory insufficiency and feeding problems, sometimes requiring mechanical ventilation or tube feeding.

Identifier: DOID:0081347
Synonyms: CMYO15; CMYP15; MYONRI; MYOPATHY, CONGENITAL, WITH NEONATAL RESPIRATORY INSUFFICIENCY
Parent terms: is a autosomal dominant disease; is a congenital myopathy; is a neonatal respiratory failure
Evidence codes: IEA electronic annotation

Associated genes (2):
- tnnc2.S (troponin C2, fast skeletal type S homeolog): implicated via orthology, IEA based on TNNC2 (Hsa)
- tnnc2.L (troponin C2, fast skeletal type L homeolog): implicated via orthology, IEA based on TNNC2 (Hsa)
